Gene list: lpin1
Organism: Homo sapiens
Source: Harmonizome dataset GeneRIF Biological Term Annotations
Set type: biological term
Association: gene-biological term associations from literature-supported statements describing functions of genes
Measurement: association by literature curation
lipin 1. This gene encodes a magnesium-ion-dependent phosphatidic acid phosphohydrolase enzyme that catalyzes the penultimate step in triglyceride synthesis including the dephosphorylation of phosphatidic acid to yield diacylglycerol. Expression of this gene is required for adipocyte differentiation and it also functions as a nuclear transcriptional coactivator with some peroxisome proliferator-activated receptors to modulate expression of other genes involved in lipid metabolism. Mutations in this gene are associated with metabolic syndrome, type 2 diabetes, and autosomal recessive acute recurrent myoglobinuria (ARARM). This gene is also a candidate for several human lipodystrophy syndromes. Alternative splicing results in multiple transcript variants encoding distinct isoforms. Additional splice variants have been described but their full-length structures have not been determined. [provided by RefSeq, May 2012] (NCBI Entrez Gene Database, 23175)

Genes (7):
- SLC2A4 (solute carrier family 2 member 4)
- LPIN3 (lipin 3)
- LPIN2 (lipin 2)
- TP53 (tumor protein p53)
- LPIN1 (lipin 1)
- PPARG (peroxisome proliferator activated receptor gamma)
- TRA2B (transformer 2 beta homolog)
